microRNA set: cranial nerve development
Species: Homo sapiens
Database: miEAA, miRPathDB GO Biological process mature

microRNAs (4):
- hsa-miR-9-3p
- hsa-miR-6836-5p
- hsa-miR-6132
- hsa-miR-885-5p
